Organism: Homo sapiens
Source: DisGeNET, all sources
Class: Pathologic Function

Score 0.1 to 0.3 (6):
CYP27A1 GALC PDK3 ATP13A2 DARS2 ANO5

Disease: EMG: axonal abnormality
UMLS: C4025609
